Rickettsia parkeri: curated Gene Ontology annotations
Source: UniProt-GOA
Evidence codes: ISS sequence or structural similarity

methionyl-tRNA formyltransferase activity (molecular function, GO:0004479)
- fmt (Methionyl-tRNA formyltransferase): enables, ISS
